Organism: Canis lupus familiaris
Source: Gene Ontology annotations
Aspect: biological process
Evidence codes: IEA electronic annotation

Genes annotated directly (1):
- LRP4 (LDL receptor related protein 4): involved in, IEA

GO term: positive regulation of presynaptic membrane organization
Any process that activates or increases the frequency, rate or extent of presynaptic membrane organization.
Identifier: GO:1901631
Synonyms: positive regulation of pre-synaptic membrane organization; positive regulation of presynaptic membrane organisation; up regulation of presynaptic membrane organisation; up regulation of presynaptic membrane organization; up-regulation of presynaptic membrane organisation; up-regulation of presynaptic membrane organization
Parent terms: is a positive regulation of cellular component organization; is a regulation of presynaptic membrane organization
Regulates: positively regulates presynaptic membrane organization
